# response to mechanical stimulus

Organism: Homo sapiens
Source: miEAA, miRPathDB GO Biological process mature

microRNAs (27):
- hsa-miR-21-5p
- hsa-miR-6789-5p
- hsa-miR-196b-5p
- hsa-miR-155-5p
- hsa-miR-574-3p
- hsa-miR-146a-5p
- hsa-miR-23a-3p
- hsa-miR-130a-3p
- hsa-miR-206
- hsa-miR-199a-5p
- hsa-miR-34a-5p
- hsa-miR-19a-3p
- hsa-miR-101-3p
- hsa-miR-5003-5p
- hsa-miR-29b-3p
- hsa-miR-200c-3p
- hsa-miR-125a-5p
- hsa-miR-9-3p
- hsa-miR-126-3p
- hsa-miR-221-3p
- hsa-miR-138-5p
- hsa-miR-133b
- hsa-miR-451a
- hsa-miR-145-5p
- hsa-miR-29b-1-5p
- hsa-miR-200b-3p
- hsa-miR-132-3p
